Organism: Homo sapiens
Source: Harmonizome dataset HuGE Navigator Gene-Phenotype Associations
Set type: phenotype
Association: gene-phenotype associations by automated GWAS curation
Measurement: genetic association by text-mining

Genes (79):
ACE, IFNGR1, ATM, APOA1, CD40LG, APOA5, IL10, PECAM1, PDE4D, F7, TNF, PPARG, VWF, CBS, IL1A, ITGA2, PON2, KLK1, PSMA6, FABP2, IFNG, SERPINE1, LTF, LTA, GP1BA,
ESR1, ABCB1, ATP10D, F5, HFE, TLR4, F2, NOS3, AGTR1, RXRA, CETP, ADRB2, SERPINA1, HP, ADIPOQ, LGALS1, ITGA2B, CYP2C19, ADD1, MGP, MMP3, LRP1, PON1, THBD, MTHFR,
PROCR, APOE, MTR, IL1R1, CYBA, SCARB1, ABCA1, ITGB3, MMP2, CD14, CRP, CXCL16, MOK, ESR2, IFNGR2, LPL, IL6, PTGIR, APOC3, HLA-A, OLR1, AGT, APOH, IL1RN, IL1B,
KL, APOB, PPARA, FGB

Set: Coronary Stenosis
